Organism: Homo sapiens
Source: Harmonizome
Sets of proteins participating in pathways from Reactome, updated for 2024

Budding: BLOC1S6, GNL3, PBRM1, XK, ZNF384
Inhibition of IFN-beta: GNL3
VLDL assembly: APOB, APOC1, APOC4, MTTP, P4HB
Beta oxidation of decanoyl-CoA to octanoyl-CoA-CoA: ACADM, ECHS1, HADH, HADHA, HADHB, MECR
Stimulation of the cell death response by PAK-2p34: CASP3, PAK2
SUMO is proteolytically processed: SENP1, SENP2, SENP5, SUMO1, SUMO2, SUMO3
Drug-mediated inhibition of CDK4/CDK6 activity: CCND1, CCND2, CCND3, CDK4, CDK6
NEIL3-mediated resolution of ICLs: NEIL3
Dopamine receptors: DRD1, DRD2, DRD3, DRD4, DRD5
Resistance of ERBB2 KD mutants to afatinib: CDC37, ERBB2, ERBIN, HSP90AA1
STAT6-mediated induction of chemokines: STAT6, STING1, TBK1
vRNP Assembly: BLOC1S6, GNL3, HSP90AA1, IPO5, PBRM1, ZNF384
ponatinib-resistant FLT3 mutants: FLT3
Inhibition of nitric oxide production: KPNA1, KPNB1, NOS2
Uptake and function of diphtheria toxin: CD9, EEF2, HBEGF, HSP90AA1, HSP90AB1, TXNRD1
Transcription from mitochondrial promoters: MTERF1, POLRMT, TFAM, TFB2M
Invadopodia formation: ADAM12, ADAM15, ADAM19, SH3PXD2A
Phosphorylation of Emi1: CCNB1, CDC20, CDK1, FBXO5, FZR1, PLK1
NTF4 activates NTRK2 (TRKB) signaling: NTF4, NTRK2
Imatinib-resistant KIT mutants: KIT
NADE modulates death signalling: BEX3, CASP2, CASP3, NGF, NGFR, YWHAE
Metabolism of ingested H2SeO4 and H2SeO3 into H2Se: GSR, PAPSS1, PAPSS2, TXNRD1
Loss of phosphorylation of MECP2 at T308: CALM1, CAMK4, MECP2, PRKACA
Conjugation of phenylacetate with glutamine: ACSM1, ACSM2B
AKT-mediated inactivation of FOXO1A: AKT1, AKT2, AKT3, FOXO1
Beta oxidation of myristoyl-CoA to lauroyl-CoA: ACADL, HADHA, HADHB
Cysteine formation from homocysteine: CBS, CTH
Beta oxidation of butanoyl-CoA to acetyl-CoA: ACADS, ACSM3, ACSM6, ECHS1, HADH
Regulation of MITF-M dependent genes involved in invasion: CEACAM1, DIAPH1, GMPR, MITF
Arachidonate production from DAG: ABHD12, ABHD6, DAGLA, DAGLB, MGLL

Collection: Reactome Pathways 2024
